Organism: Homo sapiens
Source: Probes & Drugs

Targets (54):
- CLK2 (CDC like kinase 2): biochemical pActivity 5.1
- IKBKE (inhibitor of nuclear factor kappa B kinase subunit epsilon): biochemical pActivity 4.9
- JAK3 (Janus kinase 3): biochemical pActivity 5.0
- FGFR1 (fibroblast growth factor receptor 1): biochemical pActivity 5.0
- PRKX (protein kinase cAMP-dependent X-linked catalytic subunit): biochemical pActivity 5.4
- MET (MET proto-oncogene, receptor tyrosine kinase): biochemical pActivity 4.8
- ACVR1 (activin A receptor type 1): biochemical pActivity 6.5
- CDK7 (cyclin dependent kinase 7): biochemical pActivity 4.7
- MAP2K2 (mitogen-activated protein kinase kinase 2): biochemical pActivity 4.1
- TBK1 (TANK binding kinase 1): biochemical pActivity 4.1
- TNK2 (tyrosine kinase non receptor 2): biochemical pActivity 4.9
- GSK3B (glycogen synthase kinase 3 beta): biochemical pActivity 4.7
- NTRK3 (neurotrophic receptor tyrosine kinase 3): biochemical pActivity 4.6
- MAPK14 (mitogen-activated protein kinase 14): biochemical pActivity 4.7
- LRRK2 (leucine rich repeat kinase 2): biochemical pActivity 5.8
- RET (ret proto-oncogene): biochemical pActivity 5.3
- LTK (leukocyte receptor tyrosine kinase): biochemical pActivity 5.6
- PARP1 (poly(ADP-ribose) polymerase 1): biochemical pActivity 5.25
- DAPK3 (death associated protein kinase 3): biochemical pActivity 4.9
- PAK4 (p21 (RAC1) activated kinase 4): biochemical pActivity 4.8
- MST1R (macrophage stimulating 1 receptor): biochemical pActivity 4.6
- PRKD3 (protein kinase D3): biochemical pActivity 5.2
- CAMK2A (calcium/calmodulin dependent protein kinase II alpha): biochemical pActivity 4.8
- PDGFRB (platelet derived growth factor receptor beta): biochemical pActivity 4.6
- PRKACA (protein kinase cAMP-activated catalytic subunit alpha): biochemical pActivity 5.0
- PIM1 (Pim-1 proto-oncogene, serine/threonine kinase): biochemical pActivity 4.5
- MAPK9 (mitogen-activated protein kinase 9): biochemical pActivity 4.2
- ALK (ALK receptor tyrosine kinase): biochemical pActivity 4.4
- MAP4K4 (mitogen-activated protein kinase kinase kinase kinase 4): biochemical pActivity 4.9
- CSF1R (colony stimulating factor 1 receptor): biochemical pActivity 4.4
- IGF1R (insulin like growth factor 1 receptor): biochemical pActivity 4.1
- AURKA (aurora kinase A): biochemical pActivity 5.0
- PTK2 (protein tyrosine kinase 2): biochemical pActivity 4.9
- FLT1 (fms related receptor tyrosine kinase 1): biochemical pActivity 5.0
- GRK5 (G protein-coupled receptor kinase 5): biochemical pActivity 5.3
- CDK5 (cyclin dependent kinase 5): biochemical pActivity 5.1
- MAP2K1 (mitogen-activated protein kinase kinase 1): biochemical pActivity 4.3
- PDGFRA (platelet derived growth factor receptor alpha): biochemical pActivity 6.0
- DYRK1B (dual specificity tyrosine phosphorylation regulated kinase 1B): biochemical pActivity 5.5
- JAK2 (Janus kinase 2): biochemical pActivity 4.8
- TAOK1 (TAO kinase 1): biochemical pActivity 5.0
- CDK9 (cyclin dependent kinase 9): biochemical pActivity 5.6
- BTK (Bruton tyrosine kinase): biochemical pActivity 4.6
- MAPK8 (mitogen-activated protein kinase 8): biochemical pActivity 4.6
- GSK3A (glycogen synthase kinase 3 alpha): biochemical pActivity 4.6
- ABL1 (ABL proto-oncogene 1, non-receptor tyrosine kinase): biochemical pActivity 4.4
- CSNK1A1 (casein kinase 1 alpha 1): biochemical pActivity 5.0
- CAMK1D (calcium/calmodulin dependent protein kinase ID): biochemical pActivity 4.8
- MAP4K2 (mitogen-activated protein kinase kinase kinase kinase 2): biochemical pActivity 5.0
- TYRO3 (TYRO3 protein tyrosine kinase): biochemical pActivity 5.5
- DYRK1A (dual specificity tyrosine phosphorylation regulated kinase 1A): biochemical pActivity 5.8
- CLK4 (CDC like kinase 4): biochemical pActivity 6.3
- RPS6KA3 (ribosomal protein S6 kinase A3): biochemical pActivity 4.5
- PRKCQ (protein kinase C theta): biochemical pActivity 5.1

Compound: PD120454
